Phenotype: oxidative stress resistance: decreased (N-nitrosodiethylamine)
Species: Saccharomyces cerevisiae S288C
Database: Saccharomyces Genome Database phenotype annotations
Parent terms: is a oxidative stress resistance: decreased

Genes whose perturbation gives this phenotype (2):
- FRM2 (type II nitroreductase): null, classical genetics, stationary phase PMID:19904831
- HBN1 (putative nitroreductase): null, classical genetics, stationary phase PMID:19904831
